GO term: protein arginine N5-methyltransferase activity
Species: Saccharomyces cerevisiae S288C
Database: Gene Ontology annotations
Description: Catalysis of the transfer of a methyl group from S-adenosyl-L-methionine to the delta-nitrogen atom of peptidyl-arginine residues. The reaction is S-adenosyl-L-methionine + [protein]-L-arginine = S-adenosyl-L-homocysteine + [protein]-N5-methyl-L-arginine.
Identifier: GO:0019702
Synonyms: protein arginine N5-methylase activity; protein-arginine delta-N-methyltransferase activity; protein-arginine N5-methyltransferase activity; type IV PRMT activity; type IV protein arginine methyltransferase activity
Parent terms: is a protein-arginine N-methyltransferase activity
Aspect: molecular function
Evidence codes: IBA biological aspect of ancestor; IDA direct assay; IMP mutant phenotype

Genes annotated directly (1):
- RMT2 (protein-arginine N5-methyltransferase): enables, IDA PMID:11856739; IMP PMID:9873020; IBA
